# histone acetyltransferase activity

Organism: Bos taurus
Source: Gene Ontology annotations
Aspect: molecular function
Evidence codes: IBA biological aspect of ancestor; IEA electronic annotation

Catalysis of the reaction: L-lysyl-[histone] + acetyl-CoA = N6-acetyl-L-lysyl-[histone] + CoA + H+.

Genes annotated directly (6):
- CREBBP (CREB binding protein): enables, IEA; IBA
- EP300 (E1A binding protein p300): enables, IEA; IBA
- KAT14 (lysine acetyltransferase 14): enables, IBA
- NAA60 (N-alpha-acetyltransferase 60, NatF catalytic subunit): enables, IBA
- PHF10 (PHD finger protein 10): enables, IBA
- TAF9 (TATA-box binding protein associated factor 9): contributes to, IEA

Genes annotated directly: enables, IEA (13):
CLOCK GTF3C4 HAT1 KAT2A KAT2B KAT5 KAT6A KAT6B KAT7 KAT8 MCM3AP NCOA3 TAF1

Further genes annotated to more specific terms (9):
BRPF1, ING3, NAA40, JADE1, BRPF3, ING4, MEAF6, NAA50, ATF2

Identifier: GO:0004402
Synonyms: histone acetylase activity; histone lysine acetyltransferase activity
Parent terms: is a protein-lysine-acetyltransferase activity; is a histone modifying activity
Child terms with annotated genes: histone H3 acetyltransferase activity (13); histone H4 acetyltransferase activity (15); histone H2A acetyltransferase activity (3); histone H2B acetyltransferase activity (2); histone H1 acetyltransferase activity (2)
